# 22q13.3 deletion syndrome

Organism: Homo sapiens
Source: Enrichr library Rare Diseases AutoRIF ARCHS4 Predictions
Set type: genes associated with a disease
Resource: https://amp.pharm.mssm.edu/geneshot/

Genes (200):
ABCA2, ABCA7, ABHD17A, ABR, ABTB1, ACAP3, ADAM8, AGAP2, AGAP3, AKNA, ALOX5, ANAPC2, AP5B1, ARAP1, ARHGAP27, ARHGAP4, ARHGAP45, ARHGEF1, ARHGEF11, ARHGEF2, ARL8A, ARRB2, ATN1, ATP6V0C, ATXN7L3,
BCL3, BRSK1, BTBD2, CALM3, CAMKK2, CAMTA2, CBX7, CCDC88B, CHD3, CIC, CLASRP, CLCN7, CLSTN3, CSK, CSNK1G2, CUL9, CYTH1, DENND4B, DGKZ, DLG4, DNAJB2, DNAJC5, DNM1, DNM2, EFHD2,
EHBP1L1, EML3, FAM53B, FBRS, FBXL16, FBXO41, FMNL1, GAA, GABBR1, GAK, GAS7, GDI1, GIT1, GMIP, GNAI2, GRIN1, GRINA, GRK2, HCK, HDAC10, IDS, IQSEC1, ITGAX, ITPK1, ITPKB,
KCNAB2, KCNC3, KCNH3, KDM2A, KDM6B, KIAA0513, KIAA0930, KIFC2, KLF13, KMT2B, LENG8, LILRB3, LMTK1, LRCH4, LYNX1, MADD, MAN2B1, MAN2C1, MAP3K10, MAPK8IP3, MARK2, MED25, MEF2D, MGAT1, MGRN1,
MINK1, MLLT6, MROH1, MYO9B, NADK, NBEAL2, NCDN, NCOR2, NCS1, NEURL4, NISCH, NLRP1, NRGN, NUMA1, OGFR, OSCAR, PACS1, PACSIN1, PARP10, PDZD4, PI4KA, PIK3R5, PIP5K1C, PITPNM1, PKD1,
PLCB2, PLEKHM2, PLEKHO1, PLEKHO2, PNPLA6, PPP1R12C, PPP1R9B, PPP3R1, PPP6R1, PPP6R2, PREX1, PRKCD, PRR12, PTK2B, RALGDS, RAPGEF1, RARA, RERE, REXO1, RXRA, SBF1, SBNO2, SCAF1, SEPTIN5, SGSM2,
SH3BP1, SH3GLB2, SIN3B, SIPA1, SIRPA, SKI, SLC12A9, SLC15A3, SLC43A2, SMAP2, SNRNP70, SPI1, SRRM2, STAT6, STK40, SUN2, SYNGAP1, TAOK2, TCIRG1, TFEB, TGFB1, THEMIS2, TLE5, TMEM127, TMEM259,
TNFRSF14, TNFRSF1B, TNK2, TOLLIP, TOM1L2, TPCN1, TRAPPC14, TUBGCP6, TYK2, ULK1, UNC93B1, UPF1, USF2, VASP, WAS, WBP2, WDR81, WDTC1, YPEL3, ZER1, ZMIZ2, ZNF316, ZNF710, ZNF865, ZSWIM8
